# microtubule motor activity (GO:0003777)

Organism: Caenorhabditis elegans
Source: WormEnrichr library GO Molecular Function 2018
Set type: genes annotated to a Gene Ontology molecular function

Genes (22):
- bbs-4 (BBSome complex member bbs-4)
- bmk-1 (Kinesin-like protein)
- che-3 (Cytoplasmic dynein 2 heavy chain 1)
- kap-1 (Kinesin-associated protein)
- klp-11 (Kinesin-like protein)
- klp-12 (Kinesin-like protein klp-12)
- klp-13 (Kinesin-like protein)
- klp-15 (Kinesin motor domain-containing protein)
- klp-16 (Kinesin motor domain-containing protein)
- klp-17 (Kinesin motor domain-containing protein)
- klp-18 (Kinesin motor domain-containing protein)
- klp-19 (Kinesin-like protein klp-19)
- klp-20 (Kinesin-like protein klp-20)
- klp-3 (Kinesin-like protein;Kinesin-like protein klp-3)
- klp-4 (Kinesin motor domain-containing protein)
- klp-6 (Kinesin-like protein)
- klp-7 (Kinesin-like protein)
- osm-3 (Osmotic avoidance abnormal protein 3)
- unc-104 (Kinesin-like protein unc-104)
- unc-116 (Kinesin heavy chain)
- vab-8 (Kinesin-like protein vab-8)
- zen-4 (Kinesin-like protein)
